PMC8113490-41467 2021 23055 MOESM6 ESM.xlsx-Figure 6-Up
Homo sapiens, Enrichr library Rummagene signatures

Study: PMC8113490
Set type: gene sets mined from supplementary tables of open-access papers
Resource: https://rummagene.com/

Labelled up (126):
H4C5, ALG8, ACP4, PFDN2, ARPC1B, RFK, BOLA2, EBP, CHRNA5, IMMP1L, COX7A2, BBIP1, TRMT112, CACNG4, BOLA3, COX7B, H4C12, SPOCK2, MTFP1, CAMTA1, CMC2, PRADC1, PYCR3, H4C11, MRPL36,
GNG5, CCDC15, MAP9, BCL2L12, SMN1, NDUFB3, DDT, PSMC3IP, H4C14, MAP1B, PGP, H4C1, ATP5ME, SMN2, ACTL10, UQCR11, DYNC2I2, LACTB2, MMD, PRELID1, MAP3K6, SDF2L1, MGST1, PYURF, PC,
CDC6, COX6C, LRRC26, HSPH1, SLX1A, GATA3, PAXX, H4C9, HEBP2, MICOS10, ENDOG, MRPS15, NDUFS7, TMEM9B, UAP1, SNRPG, SLX1B, HES1, ATP1B1, COX7A2P2, TAF10, SLIRP, H4C13, SLC52A2, LENG9,
CYCS, COX6B1, COX5B, SNF8, ESRRA, H4C3, LRR1, H4C6, FAM174C, FEN1, DDTL, CCDC107, BOLA2B, NDUFA6, CDC25A, DNLZ, CDK2, PXMP2, GUCY1B1, H4C2, ABRACL, POLR2K, H4C16, NDUFB2, COMMD8,
ATP5MGL, ZNF668, H4C8, SLC25A5, H4C15, EEF1E1, SHCBP1, ANAPC11, SNRPGP15, SLC52A1, CKS1B, AEN, ATP5MG, GNG5B, SMS, H4C4, MAGOHB, ZWILCH, RANGRF, SLC35B1, ATP5MK, CKLF, GDF11, ANXA1, F3,
ATP5MC1
